Kinase: CHEK1 (checkpoint kinase 1)
Species: Homo sapiens
Database: KEA3, STRING.bind library
Content: physical partners from STRING

Interacting proteins (73):
STN1, RFC3, CDC25A, RAD9A, ATR, RAD17, KAT8, RAD54L, RAD1, EXO1, PLK2, ATXN3, TOP3A, RAD50, RBBP8, RHNO1, SLF1, RFC5, BIVM-ERCC5, BLM, ATRIP, CHEK2, CLSPN, KAT6A, GEN1,
TIMELESS, PARP1, CDC25B, WRN, CEP164, TIPIN, CDC25C, RPA1, BTG3, PPM1D, SH3PXD2A, RPA2, RMI2, RECQL4, ATM, BRCA1, FBXO6, RMI1, RFC4, RPA3, HSP90AA1, KIT, MEIOB, RPA4, KAT5,
HSPA8, BARD1, MRE11, ERCC5, RAD54B, HUS1, TOPBP1, FEN1, DNA2, SIRT1, KAT6B, RAD9B, RFC2, KAT7, ERCC2, RECQL, MEPE, MCPH1, HUS1B, BRIP1, RAD51, RECQL5, NBN
